# plasma specific

Organism: Homo sapiens
Source: miEAA, isomiRdb Tissue specific mature

microRNAs (154):
hsa-let-7d-3p, hsa-let-7e-3p, hsa-let-7f-1-3p, hsa-miR-101-2-5p, hsa-miR-10393-5p, hsa-miR-10398-5p, hsa-miR-10522-5p, hsa-miR-10524-5p, hsa-miR-11181-5p, hsa-miR-11399, hsa-miR-1180-3p, hsa-miR-12117, hsa-miR-12118, hsa-miR-12119, hsa-miR-12120, hsa-miR-12123, hsa-miR-12127, hsa-miR-12128, hsa-miR-12130, hsa-miR-12133, hsa-miR-1224-3p, hsa-miR-124-5p, hsa-miR-1245a, hsa-miR-1245b-5p, hsa-miR-1249-5p,
hsa-miR-1266-5p, hsa-miR-1284, hsa-miR-129-1-3p, hsa-miR-1292-3p, hsa-miR-1293, hsa-miR-1294, hsa-miR-1306-3p, hsa-miR-1306-5p, hsa-miR-132-5p, hsa-miR-139-3p, hsa-miR-144-3p, hsa-miR-154-5p, hsa-miR-15a-5p, hsa-miR-191-3p, hsa-miR-1973, hsa-miR-2110, hsa-miR-2113, hsa-miR-218-2-3p, hsa-miR-2682-3p, hsa-miR-3059-5p, hsa-miR-3117-3p, hsa-miR-3136-3p, hsa-miR-3139, hsa-miR-3151-3p, hsa-miR-3190-3p,
hsa-miR-3190-5p, hsa-miR-320a-5p, hsa-miR-320e, hsa-miR-337-5p, hsa-miR-346, hsa-miR-3605-3p, hsa-miR-3613-5p, hsa-miR-3622a-3p, hsa-miR-3622b-5p, hsa-miR-3663-3p, hsa-miR-3665, hsa-miR-3678-5p, hsa-miR-369-5p, hsa-miR-382-5p, hsa-miR-383-5p, hsa-miR-3929, hsa-miR-3944-5p, hsa-miR-425-3p, hsa-miR-4276, hsa-miR-4321, hsa-miR-4433a-5p, hsa-miR-4446-3p, hsa-miR-4485-5p, hsa-miR-4524a-3p, hsa-miR-4536-3p,
hsa-miR-4633-3p, hsa-miR-4633-5p, hsa-miR-4634, hsa-miR-4645-5p, hsa-miR-4659a-3p, hsa-miR-4659b-3p, hsa-miR-4662b, hsa-miR-4666a-3p, hsa-miR-4674, hsa-miR-4685-3p, hsa-miR-4695-3p, hsa-miR-4710, hsa-miR-4715-5p, hsa-miR-4716-5p, hsa-miR-4732-3p, hsa-miR-4733-5p, hsa-miR-4737, hsa-miR-4739, hsa-miR-4749-3p, hsa-miR-4757-5p, hsa-miR-4778-5p, hsa-miR-4782-3p, hsa-miR-4787-3p, hsa-miR-485-5p, hsa-miR-488-3p,
hsa-miR-494-5p, hsa-miR-499b-5p, hsa-miR-548f-5p, hsa-miR-548n, hsa-miR-548q, hsa-miR-5580-5p, hsa-miR-5581-3p, hsa-miR-5583-3p, hsa-miR-5588-3p, hsa-miR-5787, hsa-miR-584-5p, hsa-miR-585-5p, hsa-miR-590-5p, hsa-miR-6073, hsa-miR-6089, hsa-miR-6090, hsa-miR-6125, hsa-miR-625-5p, hsa-miR-6504-3p, hsa-miR-6507-3p, hsa-miR-6509-3p, hsa-miR-652-3p, hsa-miR-652-5p, hsa-miR-659-3p, hsa-miR-664a-5p,
hsa-miR-6732-5p, hsa-miR-6752-3p, hsa-miR-6753-5p, hsa-miR-6767-5p, hsa-miR-6795-5p, hsa-miR-6798-3p, hsa-miR-6804-5p, hsa-miR-6808-3p, hsa-miR-6812-3p, hsa-miR-6815-5p, hsa-miR-6824-3p, hsa-miR-6829-3p, hsa-miR-6865-3p, hsa-miR-6875-3p, hsa-miR-6880-3p, hsa-miR-6891-5p, hsa-miR-7-1-3p, hsa-miR-7107-5p, hsa-miR-7113-3p, hsa-miR-744-5p, hsa-miR-762, hsa-miR-766-3p, hsa-miR-7975, hsa-miR-8064, hsa-miR-8067,
hsa-miR-940, hsa-miR-942-3p, hsa-miR-9901, hsa-miR-9986
